Relations of Homo sapiens HOXB7 in curated interaction databases, through Pathway Commons

HOXB7 interacts with ANKHD1 (BioGRID) [PMID 33961781]; ANKRD17 (BioGRID) [PMID 33961781]; APP (BioGRID) [PMID 21832049]; CLK3 (IntAct/BioGRID) [PMID 25416956, 32296183]; CREBBP (BioGRID/HPRD) [PMID 10435624, 11585930]; CSNK2A1 (HPRD) [PMID 11290787]; DDX39A (BioGRID) [PMID 32393512]; DMWD (IntAct) [PMID 32814053]; EP300 (HPRD) [PMID 11585930]; ERBIN (BioGRID) [PMID 33961781]; FGFR3 (IntAct) [PMID 32814053]; GCFC2 (BioGRID) [PMID 33961781]; GMNN (HPRD) [PMID 14973489]; HOXA5 (BioGRID) [PMID 33961781]; HOXA7 (BioGRID) [PMID 33961781]; HOXB6 (HPRD) [PMID 7729685]; IMPDH1 (BioGRID) [PMID 26186194]; IRAK3 (IntAct/BioGRID) [PMID 21988832]; MIPEP (BioGRID) [PMID 33961781]; NFKBIA (BioGRID/HPRD) [PMID 10026139]; PARP1 (BioGRID/HPRD) [PMID 17308091]; PBX1 (BioGRID) [PMID 7729685]; PKNOX1 (HPRD) [PMID 9366523]; PRKDC (IntAct/BioGRID/HPRD) [PMID 17308091]; SPRED1 (IntAct) [PMID 32814053].
HOXB7 interacts with UBR3 (IntAct/BioGRID) [PMID 26186194, 28514442, 33961781]; XRCC5 (IntAct/BioGRID/HPRD) [PMID 17308091]; XRCC6 (IntAct/BioGRID/HPRD) [PMID 17308091].